microRNA set: regulation of protein localization to membrane (GO:1905475)
Species: Homo sapiens
Database: miEAA, GO Annotations indirect mature

microRNAs (45):
hsa-miR-1-3p, hsa-miR-1238-3p, hsa-miR-124-3p, hsa-miR-1271-5p, hsa-miR-130b-5p, hsa-miR-140-3p, hsa-miR-1470, hsa-miR-149-3p, hsa-miR-149-5p, hsa-miR-186-5p, hsa-miR-190a-5p, hsa-miR-190b-5p, hsa-miR-20a-3p, hsa-miR-217-5p, hsa-miR-219a-5p, hsa-miR-297, hsa-miR-3124-3p, hsa-miR-3133, hsa-miR-3667-3p, hsa-miR-4469, hsa-miR-4637, hsa-miR-4667-3p, hsa-miR-4753-3p, hsa-miR-5193, hsa-miR-520c-3p,
hsa-miR-548ac, hsa-miR-548ae-3p, hsa-miR-548ah-3p, hsa-miR-548aj-3p, hsa-miR-548am-3p, hsa-miR-548aq-3p, hsa-miR-548bb-3p, hsa-miR-548d-3p, hsa-miR-548h-3p, hsa-miR-548j-3p, hsa-miR-548x-3p, hsa-miR-548z, hsa-miR-5582-3p, hsa-miR-642a-5p, hsa-miR-670-3p, hsa-miR-6734-3p, hsa-miR-6749-3p, hsa-miR-6809-3p, hsa-miR-6868-3p, hsa-miR-942-5p
